Organism: Gallus gallus
Source: Gene Ontology annotations
Aspect: molecular function
Evidence codes: IDA direct assay; IEA electronic annotation

Genes annotated directly (2):
- EXFABP (extracellular fatty acid-binding protein): enables, IDA PMID:12479589; IDA PMID:8702740
- SCP2 (sterol carrier protein 2): enables, IEA

GO term: oleic acid binding
Binding to oleic acid, the 18-carbon monounsaturated fatty acid (9Z)-octadec-9-enoic acid.
Identifier: GO:0070538
Parent terms: is a long-chain fatty acid binding
